# autophagy of mitochondrion (GO:0000422)

Organism: Saccharomyces cerevisiae
Source: YeastEnrichr library GO Biological Process 2018
Set type: genes annotated to a Gene Ontology biological process

Genes (37):
YIL165C, ATG17, ATG41, ATG4, ATG21, SCM4, ATG8, HSV2, ATG7, ATG16, AIM26, ATG9, LMO1, STT4, DCK1, ATG11, ATG32, WHI2, ATG3, ATG33, ATG31, RTG3, FUN14, FIS1, ATG5,
ATG29, UTH1, ATG10, PTC6, ATG1, ATG13, ATG2, ATG20, ATG12, YOR019W, SNX4, ATG18
